microRNA set: Trub1
Species: Mus musculus
Database: miEAA, miRTarBase mature

microRNAs (8):
mmu-miR-1195, mmu-miR-1199-5p, mmu-miR-298-5p, mmu-miR-3089-5p, mmu-miR-511-5p, mmu-miR-532-5p, mmu-miR-709, mmu-miR-876-5p
